# granular corneal dystrophy 1

Organism: Mus musculus
Source: Alliance of Genome Resources disease annotations
Evidence codes: IEA electronic annotation

A granular corneal dystrophy that is characterized by recurrent erosions and gray crumb-like opacification located in the cornea, proteinaceous rock candy-like deposits in the anterior stroma and subepithelium, and progressive vision loss later in life as deposits move into the central vision, and has material basis in autosomal dominant inheritance of heterozygous mutation of transforming growth factor beta-induced gene located in chromosome 5q31.1, which encodes keratoepithelin. Abnormalities lead to increased protein deposition and disruption of the corneal surface.

Associated genes (1):
- Tgfbi (transforming growth factor, beta induced): implicated via orthology, IEA based on TGFBI (Hsa)

Identifier: DOID:0080530
Synonyms: CDGG1; corneal dystrophy granular type; Corneal dystrophy punctate or nodular; GCD1; Granular Corneal Dystrophy, Type I; Groenouw type I corneal dystrophy
Parent terms: is a granular corneal dystrophy
